Gene list: PMC3481363-1752-0509-6-117-S6.xls-Day 3 Down Regulated Genes-Molecules
Species: Homo sapiens
Database: Enrichr library Rummagene signatures
Study: PMC3481363
Set type: gene sets mined from supplementary tables of open-access papers
Resource: https://rummagene.com/

Labelled down (10):
SOX18, GSTT1, SYNM, AGTR1, ABCA12, MYL7, APLN, KLKB1, SV2B, TRPC4
